# 24235016

Organism: Mus musculus
Source: miEAA, miRBase Pubmed precursor

microRNAs (2):
mmu-mir-9768, mmu-mir-9769
